Organism: Homo sapiens
Source: Harmonizome dataset CTD Gene-Chemical Interactions
Set type: chemical
Association: gene-chemical associations by manual literature curation
Measurement: association by literature curation

Genes (17):
- BCL2 (BCL2 apoptosis regulator)
- CASP3 (caspase 3)
- CCK (cholecystokinin)
- CLPS (colipase)
- CYCS (cytochrome c, somatic)
- GCG (glucagon)
- GHRL (ghrelin and obestatin prepropeptide)
- MMP2 (matrix metallopeptidase 2)
- MMP9 (matrix metallopeptidase 9)
- NTS (neurotensin)
- PNLIP (pancreatic lipase)
- PON1 (paraoxonase 1)
- PTGS2 (prostaglandin-endoperoxide synthase 2)
- PYY (peptide YY)
- TIMP1 (TIMP metallopeptidase inhibitor 1)
- TIMP2 (TIMP metallopeptidase inhibitor 2)
- XDH (xanthine dehydrogenase)

Gene set: olive oil
Link: http://ctdbase.org/detail.go?type=chem&acc=C042763
